Organism: Homo sapiens
Source: Probes & Drugs

Targets (25):
- GRIA2 (glutamate ionotropic receptor AMPA type subunit 2): biochemical pActivity 5.89
- NFKB1 (nuclear factor kappa B subunit 1): biochemical pActivity 8.0
- GRM3 (glutamate metabotropic receptor 3): inhibitor; biochemical pActivity 4.4
- GRIK1 (glutamate ionotropic receptor kainate type subunit 1): biochemical pActivity 6.82
- GRM5 (glutamate metabotropic receptor 5): agonist, inhibitor; biochemical pActivity 7.04; cellular pActivity 6.2
- ALDH1A1 (aldehyde dehydrogenase 1 family member A1): biochemical pActivity 5.05
- GRIK5 (glutamate ionotropic receptor kainate type subunit 5): biochemical pActivity 6.82
- CYP1A2 (cytochrome P450 family 1 subfamily A member 2): biochemical pActivity 4.4
- FFP: biochemical pActivity 4.2
- GRIK4 (glutamate ionotropic receptor kainate type subunit 4): biochemical pActivity 6.82
- BLM (BLM RecQ like helicase): biochemical pActivity 8.55
- GRIA3 (glutamate ionotropic receptor AMPA type subunit 3): biochemical pActivity 5.89
- FOLH1 (folate hydrolase 1): inhibitor; biochemical pActivity 5.02
- KDM4E (lysine demethylase 4E): biochemical pActivity 4.85
- GRM1 (glutamate metabotropic receptor 1): agonist; biochemical pActivity 6.33; cellular pActivity 7.22
- CYP3A4 (cytochrome P450 family 3 subfamily A member 4): biochemical pActivity 6.0
- GRIA1 (glutamate ionotropic receptor AMPA type subunit 1): biochemical pActivity 5.89
- GRIK3 (glutamate ionotropic receptor kainate type subunit 3): biochemical pActivity 5.82
- GRIK2 (glutamate ionotropic receptor kainate type subunit 2): biochemical pActivity 6.82
- SLC7A11 (solute carrier family 7 member 11): inhibitor; biochemical pActivity 5.3
- GRM2 (glutamate metabotropic receptor 2): inhibitor
- GRIA4 (glutamate ionotropic receptor AMPA type subunit 4): biochemical pActivity 5.89
- CHRM1 (cholinergic receptor muscarinic 1): biochemical pActivity 7.75
- MAPK1 (mitogen-activated protein kinase 1): biochemical pActivity 4.9
- TDP1 (tyrosyl-DNA phosphodiesterase 1): biochemical pActivity 8.46

Compound: Quisqualic acid
